Factor: ZBTB40 (zinc finger and BTB domain containing 40) (part 5 of 5)
Species: Homo sapiens
Database: GTRD 20.06
Method: at least one ChIP-seq meta-cluster of the factor in the promoter, -1000 to +100 bp from the transcription start site

Bound genes, continued:
THBS3, RNVU1-23, RPL31, ZNF513, ENSG00000270090, CHST12, ZW10, LINC01586, BCL2L11, ZNF529-AS1, LINC00540, FBXW5, LCN6, CYP46A1, COA1, RAB24, LINC00665, RIC1, ENSG00000237054, MSANTD2, NASP, SLAIN2, SNX10, MOCS2, RC3H1-DT,
UBE2Q2P12, GAPVD1, CPT1B, HILPDA, WBP11, LMNB2, ARAF, SPAST, SNAI3, PIN1P1, GTPBP3, PLAAT5, CBLL1, TAF6L, CYP3A5, SYNJ2, ZNF579, OTOA, ENSG00000239523, AC008443.3, ENSG00000269069, PLA2G12A, FAH, XPO5, MICA-AS1,
SRP72P2, SNX30-DT, AC123912.1, PARP10, ENSG00000233871, ENSG00000279838, ENSG00000267740, KIAA1958, AL139288.1, SLTM, SAXO1, ZNF724, ZNF527, VPS37D, SOD2, FARP2, KATNA1, PARGP1, GPR63, SLMAP, ZNF557, SLC12A1, NAT14, STAT1, ZC3H18,
AMDHD2, CCDC142, CA5BP1, ZNF286A, RUMY2, KXD1, FAM185A, UBXN2A, LRRC37A3, ZNF669, TZMP1, ZMYND12, POLI, FCRLB, DCAF4L2, COPG2, PIGQ, AC004551.1, ACER2, CCDC106, RRAGC-DT, STUB1-DT, ALG14, ZFP3-DT, ATP6V0A2,
SLC12A2, ZNF213-AS1, RGL2, AC096577.1, SNAP29, SLC60A2-DT, RBM12, RNU6-2, TRABD-AS1, USP28, GAR1, NCAPD2, IQSEC1, STX6, AC114956.3, QSER1, BCAR1, AL158151.3, PIGS, AC079921.2, VDAC3, ENSG00000237141, WNT2B, KCNMB2, PHAX,
ENSG00000139323, LINC00863, MIR4521, GNLY, ISL2, RBBP7, SDHD, RBM14, TRIM46, FEN1, ENSG00000257135, RHOT1, SEC61A2, C17orf114, CDK17, RPL19, FSAF1, TCTA, SCARB2, SLC39A14, RBBP6, OCIAD2, MANF, PSEN1, IL37,
NLRP6, UGGT2, ZNF570, CENPBD1P, MAP7, IGLV1-51, NAPB, DNAAF3, RTL10, GABBR1, WDR11-DT, ENSG00000242073, URM1, ENSG00000244239, CFAP221, REEP5, ZNF43, CREBBP, AC025048.1, ATP13A2, AC005304.1, ZBTB44-DT, MTBP, H2BC12, EDRF1-DT,
AC068831.6, AP000894.4, CCDC77, ACSL1, C5orf63, BYSL, MAGI2, CGRRF1, WIPF1, SAP130, AC090983.1, FBXL12, TM7SF2, CCNJL, TNFRSF12A, TMBIM4, ZNF70, EPHB4, ZNF449, ORAI3, MBD3L1, AC004471.1, PTGES2, TMEM41A, CAPRIN1,
ANKEF1, WDR90, RPL13A, NF2, AC242426.3, RNU6-1216P, C1orf74, CDRT15P3, WEE1, RPS6KA5, B4GALNT3, FANCI, SMURF1, MON1B, ZNF565, PROSER1, TOP6BL, PSMC2, MDM2, ENSG00000277112, LINC01635, ENSG00000275198, ABCF3, ZFP62, MIS12,
TADA2B, CCDC116, NR3C2, SUPT16H, PDCD6IPP2, RPF2, ENSG00000226510, ZNF850-DT, PTTG1IP, CENPW, WRNIP1, GBA1, EVC, AMER3, SNHG15, GDF5, CARM1, ENSG00000273674, LINC01524, ZNF148, KLHDC10, LSR, MRPS34, ENSG00000233975, BUD13-DT,
STK38L, USF1, ENSG00000255139, CYFIP1, ANLN, PSMC1, RBAK-RBAKDN, CLIC1, WHR1, ENSG00000276089, OR2G6, F12, SFT2D1, ZNF285, SRI, GALNT2, PGBD2, SNORA61, GPLD1, RAD51C, MAGEB2, ZNF274, MRPL42, PRDX1, DUS2,
DIS3L2, RPL34P24, PLEKHH1, IL6ST, LDHA, ZC3H10, CCDC88C, BX284668.6, PATL2, PCLAF, IK, SNORD26, NOX5, ALG13, NDUFS8, CUTA, SET, PPP1R3D, AC027031.2, TSNAX-DISC1, AC010463.3, SCAF4, LOC124905013, LURAP1, RFFL,
RABEP2, CNOT10, APBB3, SERINC1, ENSG00000264845, PSIP1, CTTNBP2, SS18, DDX24, ENSG00000205534, CRPPA, SCGB2B2, CHCHD3, MCF2L2, ATG4A, PDPR2P, GPATCH3, ZNF506, ENSG00000248925, GRAP2, SYVN1, AC073046.1, MYCBP2, ID3, ENSG00000244560,
ENSG00000267518, CTF1, NDUFC1, MAN1A1, ENSG00000282885, SMG7-AS1, LINC02166, PRKCG, SMIM14-DT, ENSG00000271040, ENSG00000267179, DIAPH1, SMYD3-AS1, WASHC2A, ADPRHL1, KLF13, AMPD2, USB1, MRPL15, XRCC3, ATXN2L, ARPC3, AC093152.1, ENSG00000268750, ENSG00000251396,
IP6K2, FKBP7, LDLR, AC008764.6, ELK3, WBP2NL, MDFI, CEBPZ, TFRC, SLC22A11, CAPN7, RPL8P5, TJP1, FOXL1, NDUFB5, ECHDC1, TMPPE, ZFAND1, DCAF7, LINC-PINT, ENSG00000105793, KCMF1, UBC, LINC02980, SPX,
PMS1, CNIH1, AL162171.1, TRBV8-1, ENSG00000271784, TRIB3, DRC10, RNA5SP72, MCM4, RGS14, PSMD6, CHKB, SLC25A53, RTF2, SPACA3, HP1BP3, MAPKAP1, CLDN4, RPL4, CCDC171, LOC102723324, VRK1, AL137856.1, AC010894.3, COPS9,
PRRC1, MYNN, GNAI2, CYB5R4, ANKRD45, C4orf33, LINC00885, ENSG00000263809, EMD, FBXO38, AC044873.1, RINL, TP53BP2, ENSG00000254367, ENSG00000272205, ENSG00000283208, SLC2A12, KDM7A, SLC39A7, SCAF11, RBBP5, NRM, KCNQ4, LINC00523, STING1,
TRAP1, TIMM17B, EIF5, FKBP4, USP37, RGS6, MTSS1, FOXJ3, RNY3, UBALD1, MRPL42P6, NAPEPLD, DCAF16, DNAJB1, ENSG00000245904, ZNF544, PFKFB2, YIPF5, TMED7, CLIC4, FOXA3, LINC02728, SURF2, SNUPN, MYL9,
MRPS12, UBR7, MYO18A, LRRIQ3, VEZT, ACTG1, TSPAN4, LINC03100, PDIA4, NCBP3, ANTXR2, OLA1, RNU6-883P, NR2F2-AS1, ATXN1L, CYP4V2, ANGPTL6, CLGN, CCDC61, SNORD27, HPS4, GTF2I, HAPSTR1, ELAPOR1, AL591926.5,
TMEM60, ASF1A, AC004233.2, ZNF500, PURA, ZNF337, OR2I1, FGF8, AC114956.1, TRPC4AP, RNU6-8, CDK11B, CSGALNACT2-DT, TSC22D4, RBMS3-AS3, BIVM, TCF7L2, MCTS2, HNRNPC, CBR3-AS1, GIPR, EEF1B2, TPR, USP38, MMADHC-DT,
WDR62, STMN3, RPH3A, RASA2, RNF217, CDIPTOSP, SLC29A1, SLC25A40, ZNF416, DENND5B-AS1, ENSG00000259425, ANTKMT, ANXA2R-AS1, ENSG00000250159, ZNF394, AGAP3, SKIL, CCDC92B, ADAMTSL5, RNU1-74P, SLC20A1, TMEM204, SUSD1, PTDSS1, LINC01275,
ENSG00000169662, ZNF627, CPNE2, FAM204A, CALR3, FAM219B, GNL3L, NICN1, GAS2, NUP54, RNF5, TSGA10, JUP, IRF2BP1, NEDD1, BCAP31, LRRC42, ENSG00000270673, SEPTIN7P9, SEMA4C, AKR1E2, ZNF670, SECISBP2L, MIR4802, SIRPB3P,
MTF2, CRKL, SAMD4B, TPGS2, AC013403.2, CDC42EP1, GPATCH11, HLF, LRWD1, NR2F6, MX1, PTHLH, PHLDB3, NPLOC4, TATDN2, ENSG00000197536, ULK3, CARD10, DCXR, AIDA, RNF7, CATIP, SPOP, SLC30A7, LOC124900516,
ENSG00000267335, TIPE1, EFNA4-EFNA3, NEUROD4, SSPOP, SEH1L, NUP133, ENSG00000257155, FERMT3, ABCG1, NBPF25P, FNIP2, HAUS1, FGFR4, RPL8, CBX3P2, AL499627.1, AC010997.5, NOC2L, TRAIP, DNAJC10, LINC01270, BLOC1S5-TXNDC5, JARID2, ATP7A,
LOC105372295, SLC41A1, RPP38, NDST2, MAU2, GPATCH4, TFDP2, LINC01003, CPSF2, LINC01623, P4HB, XRCC4, AC008750.5, SNHG21, FARP1, APOO, RINT1, AP005329.3, HJV, ACBD5, ENSG00000279579, ZNF334, CENPC, LMNA, INIP,
ZC3H6, VPS45, TICAM1, CES2, ENSG00000259720, FOXL2, AC068580.1, NBPF1, HOXA3, SH2D3C, ABHD12, NOXA1, MAP7D1, PKN3, ENSG00000228043, MTF1, H4C2, RPS10-NUDT3, ENSG00000277922, EFTUD2, PSMC4, UBAC1, DMTF1, ZNF654, CCDC169-SOHLH2,
ZBBX, CTBP1, P4HA1, RABAC1, NFKBIA, WDR83OS, ENSG00000261348, ENSG00000271855, ATRN, ENSG00000267360, DYNC1LI1, AC104695.4, RNU1-2, ZCWPW2, STRIP1, ZNF580, TNIP1, LOC100507250, ENSG00000115239, AP000547.3, EAPP, HACL1, ENSG00000279306, SERPINI1, IFI35,
ZWILCH, ALDH3A2, RALGAPA2, MIR4531, PPP6R3, SEC24A, PTPN23, RNF182, MRPL52, DTWD1, SYBU, ENSG00000159712, TM2D3, RMRP, UBL7, MFGE8, ATG3, HSD11B1, ZNF444, HECTD4, ENSG00000227773, SAP30L-AS1, CHD1L, AC020743.3, CNIH3,
RHBDD2, FGGY, FAM131B-AS2, ADIPOR1, YPEL3-DT, AP005328.1, RPS4Y1, ENSG00000280671, SCN9A, IMMT, PBLD, USP7, SRRM5, CYP21A2, MAPK10, SIRT7, RSPH1, ATAD1, LTK, AC010336.1, CCDC102B, RBPJ, RAB8B, PSPC1, EXT1,
CAPZA1, AC106028.5, RPS25, COPS2, SLC35H1, BBS1, IQANK1, LTBR, SLC26A9, SDHA, AIF1L, MFSD11, HTR5A, RAB5B, ACOT8, CPLX2, SMARCAD1, CHD9NB, MVK, ARV1, BBOF1, LDHB, AP2A1, PYURF, HIVEP3,
TBC1D14, MAF1, BTBD10, BBOX1-AS1, ENSG00000259238, FBXW11, SLC13A4, CACNA1A, ENSG00000267852, RPLP0, ZC3HAV1, TMEM268, ENSG00000229766, GFOD3P, LOC105371062, IGF1, CYLD, RNF126, ZNF410, H4C16, PTPRN, AC068724.1, DDX60L, CD68, ENSG00000273654,
RPL35A, LINC02506, ENSG00000260927, CC2D1A, NUF2, ENSG00000249650, PEF1, ENSG00000262728, PABPC4, SERINC5, TMEM69, AIP, MAP4K3, SLC43A3, TRIM28, AC025262.1, ECD, GPX4, TEX38, MARCHF5, IFRD2, SF3B2, RPL7P25, ENSG00000267120, FZD3,
CIC, FUOM, DYRK1A, AC116036.2, SSBP4, RPL7L1, UBXN6, ITPKB, URGCP, C1orf174, BCAS3, MCM10, ARPC4, VASP, SPHK1, CANT1, USP32, TRAM2-AS1, KLK1, ENGASE, EMC10, ENSG00000250666, PCF11, EZR, ZNF224,
ETV6, WAC, ENSG00000235010, FUS, ABCC11, OTUD7B, CAP1, POLR3B, HYCC2, PFAS, LINC02613, GIMAP2, ZKSCAN4, MYG1, AC090023.2, ZNF385A, DNAJC13, CXorf58, MRPS18C, ST6GALNAC6, LIMA1, FAR1, ASH1L, ENSG00000283142, MCEE,
HYAL2, FRS3, CEP68, PRKAR1B, KDM3A, HIKESHIP3, DVL1, ARPC2, GTF2H1, KLHL20, ENSG00000279259, TAF1, ENSG00000267477, GOSR1, CD46, ENSG00000167774, TPRXL, BCAR3, STAM, CRLF1, MIR6068, PNPLA1, AC124067.4, PPP1R16B, NOL11,
RIMOC1, QTRT1, MIR6131, MIR4252, ZFPL1, MPPE1, BSX, EXOSC5, LOC122455340, ENSG00000229703, CCDC137P1, DNAAF4, ENSG00000279901, PGAP4, AC026471.1, DCTN2, YJU2, ENSG00000263307, LINC01585, HEXA, SSR4P1, FAM156A, RMP24, CHAF1B, TBL1X,
MIR3181, PHYH, BLOC1S2, ISCA1, LOC124904522, ENSG00000278982, N4BP2L2, ENSG00000255992, CRYZL1, EIF6, ZNF597, TGDS, HK1, PHF14, ZNF622, LOC105377134, ZDHHC7, ENSG00000261002, RNF145, DIP2C, AC005920.1, TNFRSF21, MXD3, MFSD12, ILK,
ENSG00000279407, ENSG00000259424, GCC1, RNA5SP21, AL034548.1, MYO5B, SNORD42B, AC026471.4, ZMAT5, KIF14, PRKCB, IDE, SELL, ENSG00000272721, ENSG00000258311, ROM1, STAG2, ZNF485, HDDC2, TBC1D8, MAPK8IP2, TMED3, CORO7-PAM16, ITPRID2, DNAJC30,
CUL5, HNRNPUL2-BSCL2, ENSG00000232909, SNX16, OGG1, ZBED6, RPS3A, ENSG00000265451, DENND4A, HSD17B12, HRK, MARK2, AC010907.2, ENSG00000269546, ARRB1, EEF1G, PRKG1-AS1, YTHDF2, NPIPB2, RBM34, ZNF646, RAB18, MT-TA, ENSG00000274922, UBR1,
TPCN2, RFX2, CLN8-AS1, ENSG00000235354, BDNF-AS, YBEY, ENSG00000248278, SDHC, ZFYVE1, INTS2, KLHL22, PLEKHG5, APTX, ZDHHC5, CCDC28A-AS1, ALG3, ZNF534, WASH3P, ANKS3, PAK4, VDAC1P13, RTN4, U8, TEC, SLC14A1,
STK11IP, NDUFA13, VAMP4, NOP53, CACYBP, PRPF19, PSMB9, DAZAP1, ENSG00000261717, VIPR1, SH3BP2, NCOA4, RPL24, PITHD1, SPINT1-AS1, ENSG00000255513, POLR1H, ICAM5, PSMC3, PRR5, RPA2, SLC2A1, UNC93B1, ENSG00000266904, SOCS3,
KCNK1, GTF2IRD1P1, ACSF3, BDP1, TOPBP1, LOC101927993, TMEM154, UBA2, ESS2, C9orf43, CCDC150, TMEM191A, ENSG00000275772, INPP5K, ZNF528, STARD3, CALML4, LOC124904769, LINC01547, ENSG00000279257, PIM3, ENSG00000260874, NDUFV1-DT, GCA, PMEL,
ERLEC1, ZNF606-AS1, DDR1, MCM8, MEN1, ENSG00000267598, MRPL53, ZBTB46, PALS2, AC015802.4, JKAMP, NEPRO-AS1, LINC02321, RAB35, ENSG00000227589, TFAP2A, HLCS-AS1, PLXND1, ZNF768, MIS18BP1, EPS8, JOSD2, DHRS11, PSMC6, PPCS,
ATP6AP2, BZW2, FBXO24, RALGPS2, DNMT3A, PRKAB1, ENTPD3, HOMEZ, STX2, KLHL7, FASTKD1, COG3, ENSG00000279637, AC133550.3, MIR4690, DPF2, ZNHIT2, AP003354.1, AC078852.2, GSE1, DHX38, CFAP184, ENSG00000220871, RANBP1, GPR6,
ZNF519, FBXO28, H2BC13, H4C11, ENSG00000244682, AP3B2, TMTC3, SLC25A5-AS1, BICD2, MYADM, RITA1, AC040904.1, ENSG00000228801, VPS52, RAET1K, ENSG00000268790, AC110285.5, SDHAP1, SIRT4, ENSG00000226212, XRCC5, INAFM1, MRPL43, ENSG00000196295, CEP112,
PLAA, ZNF37BP, SHOC2, MTPN, NUP85, MRPS18A, UCHL5, ENSG00000276210, TUBA3FP, ENSG00000278013, PIKFYVE, VARS1, PCSK7, SERINC4, CEP44, UBE2E3, C19orf81, ENSG00000267278, GPS2, SHISA8, CNOT9, ARPC5, ENSG00000267173, ENSG00000206145, HIF1AN,
PLXDC1, SAFB2, TRABD, MIR6821, TOP1MT, NCOA1, LRRC8A, GLT8D1, AC051619.8, CHILL1, DNHD1, AC092431.1, G3BP1, ENSG00000248101, YES1, ENSG00000278144, ENSG00000213204, DMXL2, ENSG00000228918, SPRED2, LURAP1L-AS1, ANAPC15, CTSO, HNRNPD, TMEM184C,
LRRC27, AL356108.1, AC103925.1, CLNS1A, ENSG00000273270, RASGEF1B, AC100778.3, ABHD17C, BTG1, BTN2A3P, TMEM30A-DT, MBTD1, ERBB2, NOL8, AL355810.1, MICALL2, LETM1, LHX6, LOC646548, ENSG00000224666, ENSG00000272888, WDR5B, HDAC10, BCRP2, CMPK2,
AC007405.3, ENSG00000249898, ENOX2, USP31, ATF3, LIPC, BAZ2B-AS1, PRKAA1, KDM4A, ZSWIM7, AC012170.3, RNU6-1055P, ZNF585A, BROX, TRIM41, F8, CIMAP1C, ELOVL6, RNU6-7, TIGD1, SCG3, CIPC, TIMM23, MARVELD1, HAVCR2,
ENSG00000279365, RSPH14, CYBA, TCAIM, SERPINE1, CKLF-CMTM1, CNOT12, THUMPD3-AS1, TPCN1, ENSG00000272162, CCDC126, ENSG00000272277, POU2F3, SLC39A6, PMPCA, IL17RA, PPA1, RNASEL, COL1A1, RPSAP31, TOX4, LOC101927377, MBTPS2, EXTL2, NPW,
TTC9C, TNPO2, HAGHL, LINC01962, GNB1, EARS2, TEX9, SCAANT1, PRECSIT, LOC100996660, CNOT1, XRCC1, TMEM87B, LNCATV, NR2F2, AC010745.3, ANKRD55-AS1, PIK3CG, C11orf65, BRD3, AL135786.2, E2F8, ENSG00000276784, NACAD, EIF4G1,
TMEM100, MAPK11, XPOT, GTF2IP4, NXN, C11orf98, ENSG00000196826, TCERG1, NARF-AS2, DSE, ZNF586, STKLD1, PIERCE2, ZCCHC9, STX5-DT, ENSG00000270024, ENSG00000232332, CAV1, LRBA, INPP5F, ENSG00000277830, TWNK, SPI1, OR8G2P, COQ10A,
PAQR4, GLUD1, PLEKHG4, MCUB, LEO1, SPCS3-AS1, NR2C2AP, MRPL37, TOMM5, ENSG00000275359, GAB4, ID2-AS1, ENSG00000226912, HLCS, ILF3-DT, HDAC4-AS1, PDCD6, ENSG00000182912, SAXO5, CYP1B1, BRD7, NTMT1, UBE2V1, ARFRP1, ZFYVE21,
ENSG00000276991, MKRN1, PTGER1, SLC22A4, RNA5SP324, SYT9-AS1, MRPL18, PIP5K1A, GATA1, ENSG00000279841, ENSG00000261471, MBOAT1, PNO1, SEC61B, ZNF790-AS1, ACTMAP, DIPK1A, CPSF1, RTTN, ENSG00000267340, CLEC16A, HMG20A, IGLV3-32, SDF2, RPL27,
GLI4, TBC1D15, ENSG00000244009, ADSS1, BCKDHA, TEX22, WDR93, CTR9, ADSL, FOXD3-AS1, NQO1, ZNF146, SRM, COQ8B, KLHDC3, DUSP8, RNF168, EXOC6B, RO60, CLIC2, MIR4638, CITED2, ENSG00000260519, HECTD1, GCSAML,
CCDC90B, WNK1, H2BC18, CDC123, HAUS5-DT, MIR2113HG, DDX52, FAM86KP, ZSCAN22, ZNHIT3, ENSG00000103472, SIPA1L3, CBFA2T2, ENSG00000243680, ELK4, SEC63, MED11, COA6, DNAJC14, ZNF396, ANPEP, TXNDC12, ENSG00000269580, ENSG00000261884, ZNF200,
ENSG00000261259, ZNF675, RNF44, LZTR1, SNRPA, NAGLU, CAPRIN2, ENSG00000223797, ZNF561, BPNT1, SNRPD2, MAST1, AC003102.1, ENSG00000280331, STK10, ZNF614, UMPS, VCF1, ELAC1, SARS2, ADARB1, ACRBP, ENSG00000225138, CLTA, ZNF420,
VTA1, UBE2D1, UNC119B, KIAA0825, GRN, COL6A4P1, DFFB, MRPS18B, AC008897.3, KCNAB1, BTBD3, SF3B3, SEPTIN1, USP1, EVC2, ENSG00000270607, ENSG00000231467, ENSG00000266929, PAAF1, ACOT7, TIGD3, CBLN1, LOC100996437, PXMP2, INO80,
HEXIM2, RPL11, ZFYVE19, ORC3, ENSG00000177418, AC034102.3, SF1, FNBP1, ENSG00000254678, PANK3, AC009309.1, TMEM70, ENSG00000249307, CHMP1A, SPN, ELAVL1, FRG1-DT, NSD2, RARS1, MIR548AB, MARCHF2, LOC124905119, TCL1B, RPL32P1, LEF1-AS1,
COA5, M6PR, GMNN, ALKBH5, ENSG00000237947, SNHG16, SLC39A10, ENSG00000186301, BCKDK, MRTFA, HSPA4, ENSG00000279708, THTPA, SRA1, AL133551.1, PDS5A, ENSG00000283156, ENSG00000258404, JRKL, DEK, DGCR2, RTEL1, ENSG00000256742, ENSG00000269054, ABHD5,
TET2, CELSR2, TXNDC17, DARS1-AS1, RNF128, FPGT-TNNI3K, SV2B, NEDD8, SMIM2-AS1, ENSG00000283577, ALG8, RAG1, UGDH-AS1, ZNF493, NXT1, SNAP47, GAB2, MIR4727, SYNC, CRTAP, MINPP1, PABPN1, EMC4, KRT77, GPR155,
CENPN, ZNF829, ZNF3, B3GALT6, TAF5, WDR91, GALNT11, GPN2, MBIP, AJ003147.1, DZANK1, AOC2, RGL1, NCOR2, TMEM248, MYL12B, AC091271.1, HTT-AS, MIR4435-2, ENSG00000250692, MRPS23, TBX6, LINC01629, AC004825.2, AC025437.4,
SLC44A1, NADK2, CCNT2, LAMTOR3, ENSG00000273154, FBRSL1, ZC3H12A, FUNDC2, ENSG00000270177, PRC1, ENSG00000244513, ENSG00000145979, AC087752.3, EBLN3P, UBP1, IDS, ENSG00000187172, ATP11A, PRELID2, RC3H2, ZNF383, MIR638, PRR29, CMTR1, IFT43,
ITGA3, CIP2A, HOMER1, RBAK, ZNF234, LOC100422633, FCGRT, AL392172.1, SLC45A4, LAMA2, ZNF281, AC090912.1, RALB, SUGT1, AL117332.1, ENSG00000279815, PPP1R9B, SPMIP8, GCN1, ENSG00000240524, ITPA, DYNC1LI2, APLNR, TAF3, PDSS2,
LINC02029, ENSG00000258017, INCENP, RNF24, AC007950.2, ANKFY1, AC125494.1, CDKN2AIP, FAM227B, MOSPD3, ZNF841, NELFE, ENSG00000244619, SNHG31, ZMIZ1-AS1, FAM241B, DECR1, RPH3AL, MAGOH-DT, ENSG00000186854, SPATA17, CD58, PABPC1L, DOT1L, EZH1,
ENTREP3, ENSG00000264066, SLC25A25, ENSG00000249175, COMMD9, ORC4, RTEL1-TNFRSF6B, AC004908.2, ENSG00000267059, ZBTB38, BUD13, HIC2, SHLD2, SLC16A6, MANBAL, DHRS13, AP3B1, PEAR1, ENSG00000253477, ZNF611, MON2, AUTS2, RPL38, RTRAF, ENSG00000249266,
ASCC1, TRAPPC6B, RNVU1-28, ENSG00000186448, SUGCT-AS1, GET3, ZNF460, LOC101927572, ENSG00000205976, ERCC6, SLC12A6, AL139099.4, SLC6A8, MSH6, PPP1R18, ZNF767P, SNX1, CTU2, LCMT1, TRAPPC5, CATSPERG, TMEM91, CCAR2, PLAAT3, ABCB7,
RNU12, C1orf122, C1orf116, SND1, SRF, RNU4-1, BATF3, ZNF76, ENSG00000268889, ZNF839, NENF, ENSG00000279940, PNKD, ALDOC, MBNL1-AS1, ZNF596, COL9A2, ARHGAP25, ENSG00000144785, TNFRSF14, CTNNB1, AC013549.3, AL392046.1, LINC01816, LONRF3,
LTV1, DNASE2, ISG15, EIF2AK3-DT, ENSG00000233529, AHCYL1, ABHD11, DNAJB2, LOC100289230, GAS5, SAFB, PCAT18, BRPF1, MEGF9, LONRF1, ATXN2, FNDC3B, NIFK-AS1, ENSG00000188223, GCFC2, METAP1D, ABHD14B, KMT5A, TUBA4A, TBCA,
RPGRIP1L, TXLNA, TBC1D16, SLC26A7, TCP11L2, NKPD1, PCMTD2, DPM2, ENSG00000271414, SLC35B3, IGLV6-57, SNHG33, LRRC24, STAT5B, ENSG00000256681, FLG-AS1, ITPKA, ENSG00000215447, LINC02893, TNFRSF10C, SFXN4, ARHGDIA, GIT2, PPP6C, ERO1B,
ZFP36L1, JSRP1, FBXO30, TERC, IL1RN, NUBP2, USP11, MYLIP, ENSG00000279711, DYRK3, ENSG00000263934, UBE2L3, CEP128, EFCAB6-DT, AL672277.1, CYREN, ZP3, SARDH, GPR3, CTDP1, CDKAL1, HAT1, AP001160.2, TET1, ENSG00000253852,
ZCCHC10, SRP19, DENND2D, ZC3H4, POLQ, AL161756.1, NINJ1, NINJ2, TXNDC9, HRH1, SH3PXD2A, ATN1, UBAP2, C19orf53, ADGRL1-AS1, SP3, MPDU1, CDK6, STXBP2, PIK3R2, DNAJC21, MAST2, LRSAM1, PDCD7, NOP10,
ATXN7L3B, TBC1D24, CRYM, RPN2, ENSG00000265257, ORMDL1, XIAP, RPUSD3, TRIB1, UQCRH, PPIP5K2, USP19, USP5, MRPL34, ENSG00000259319, MYB, WDR87, MDH1, CATSPERD, SHISA5, CARD8, SF3B6, ZNF677, VTRNA1-2, ZNF34,
ENSG00000234494, UBQLN4, THOC3, ENSG00000235214, AC073389.1, RPL26, ZBTB9, IFT25, TRMT13, SLFN12L, HINT2, PCNX1, LOC105373352, ENSG00000257512, NUMBL, FAM13B, PPP2CA, CTSC, MRPL2, KIF3A, RND2, TMEM116, ENSG00000263293, CBX1, ARVCF,
NDUFS3, ANAPC11, ALS2, ETV4, ZNF354B, COMMD1, ENSG00000230526, AC133919.2, RNU6-142P, C11orf24, SPACA9, TIGD7, ZNF606, ENSG00000220412, TGIF2, ZNF615, CYB5B, CASTOR2, TSEN34, SRGAP1, LOC124901405, ANGEL1, PCMT1, EMC9, VAT1L,
NDRG4, ELF2, DDX19A, SLC35A1, SMARCAD1-DT, ENSG00000227660, UIMC1, AL109811.4, AC074212.1, SLC25A28, ENSG00000269038, TRIB2, MED15, R3HDM2, MIR132, BTN2A2, ENSG00000235944, ZNF554, TRIM35, HS6ST1, AC135166.1, MTURN, GPATCH8, ARHGAP11B-DT, ART4,
ENSG00000272969, TBL3, RNASEH1-DT, GCDH, AC245140.2, ENY2, TASP1, SCNN1G, BRME1, ZNF331, RPS18, CLTC, NKAPD1, DLGAP1-AS6, GRK4, NAA25, IZUMO1, ZNF236-DT, PRPF40B, BPNT2, BICRAL, KDM1A, COX16, NDUFS4, AL356652.1,
REDIC1, NELFCD, OTUD6B, B3GNT5, SNHG17, TTC28, RAB2B, EIF4E2, SNRPE, UTP6, ATP6V1A, WRAP53, MIR9-3HG, ITM2B, MIA3, CFAP53, SPTLC2, ZNF430, ZNF232-AS1, ATF7IP, PIGW, POP5, MARK4, KCNJ11, PPIE,
POLR2H, ZNF322, DPH6, CEP250, NAPG, ENSG00000260018, PTPN18, PDCD6IP, AC022613.2, COBLL1, CD69, TSTD1, NCOA7, THUMPD3, ARHGDIB, NOXO1, SMIM13, GLO1, ACTR3B, FXR1, ENSG00000235910, SLIRP, PTPRN2, PDZD9, KCTD2,
ENAH, ENSG00000277142, NKAPP1, SERF2, EIF3B, ENSG00000265028, GRPEL2, CUEDC1, ENSG00000249572, UBR5, DDB1, AC120024.1, ENSG00000248521, NDUFS2, MED8, ENSG00000259130, NYAP1, IDO1, ZNF569, HES4, SFT2D3, AC087521.3, SHBG, CTCF, MIR4453HG,
SAMTOR, NRF1, HMX3, PLEKHO2, AMOTL1, LTO1, N4BP1, ZBTB41, ENSG00000269749, UBXN11, ANKIB1, C11orf21, SLC35A3, MLH3, WBP4, SLC5A6, GMPPA, AL160291.1, ANKMY2, PREP, PFKL, PTRH1, AKAP1, INPP5A, KMT5B,
TEX55, PMS2P4, UBE3D, RNU6ATAC, AIG1, ZNF280D, PITX1-AS1, ZNF778, ZKSCAN1, FUCA2, PRUNE1, TENT2, CCSAP, C5orf22, RSAD2, BMS1, ENSG00000251311, KRABD4, OSER1, PLAT, UBXN2B, SEC22B, CMIP, ENSG00000215237, TBC1D13,
LAS1L, AL451085.1, RAP2A, ASNS, RPS15A, CITED4, IQCN, POLR2B, ENSG00000271779, SYMPK, TM2D2, KIF4A, SLC7A5P1, SEC11A, GGA2, RIC3, AL691403.2, ANKAR, BAD, SLC25A38, CA12, CYCS, LSG1, ENSG00000267452, TTL,
ENSG00000261092, HINT3, PGBD4, YAP1, TFE3, ENSG00000238199, COPS5, GLA, MMP15, ENSG00000250938, CTB-30L5.1, LOC102724159, TBC1D5, NNT, STAC3, FBRS, HGH1, EMX2OS, ENSG00000274760, LSM12, LOC124904767, AL121790.2, CYTOR, SELPLG, SYDE2,
OPTN, BCAP29, MEX3A, PPME1, ENSG00000272869, NDUFV2, ZBED11, NSUN4, ALDH3B1, EPS8L1, RNVU1-14, MAPK13, ENSG00000273189, ZNF543, TRIM24, DBP, MYL6B-AS1, ARPC4-TTLL3, SLC35F6, SLC25A17, NRSN2-AS1, AC073641.1, AC073050.1, LOC124900637, CEBPB-AS1,
ACTN4, UBXN4, GLI1, SAP30-DT, GCC2, SH3BGR, SLC39A3, ENSG00000224032, GTF3C2-AS2, NME4, NKAIN1, VCPKMT, AMMECR1, ZBTB10, LIG1, PSMD4, TFAM, SAP30, RANBP10, TRPC6P3, AL162595.2, RALYL, ENSG00000200895, RPL23AP3, ELOA-AS1,
CTDP1-DT, OPRK1, ZNF502, C1GALT1, CPQ, COPRS, MRPS31P5, GALNT1, IST1, ZNF318, ISY1, ADH5, PPIL6, LRP12, MIR6854, PPP1CA, ENSG00000257327, ENSG00000282836, UBA7, RFWD3, AMBRA1, NECAP2, STARD7, SNHG32, ARL15,
ENSG00000163156, ALDH5A1, AC093249.2, AC063976.1, TP53I3, KDM3B, PNISR, LZTS1, SERPINB5, ATP5MF, CD53, HMGA1, CPTP, RNU6-218P, PIK3C2A, POLR2F, DEPDC1, CAP1P2, WWP2, RPL26L1-AS1, WDR1, KPNB1, UTP18, HBS1L, ENSG00000228327,
MOB3A, AC012065.1, HAS2, CDK20, CCDC66, SLC31A1, NDUFB9, ATP5MK, SNRPF-DT, SNX29, YAE1, ERLIN2, MIR548I4, KIF3B, EPS8L2, THAP6, SYK, CAV2-DT, SHC1, SULT2B1, ENSG00000256100, THAP7, SP140L, CPNE1, EIF4H,
ZBTB26, STK25, TMEM138, MED19, TFIP11, TIGIT, ACSL4, MAN1B1-DT, SERTAD2, PPP1R11, ENSG00000237978, PCBD2, AL391069.3, GNAS-AS1, RALGDS, MIR4733, PDZD7, SCARNA16, CASK, ANXA6, ZNF17, ING3, SMARCA4, CD55, LINS1,
QRFP, KCNK12, RBM47, C19orf38, ENSG00000272459, MIR4795, AC012313.9, ACAD11, ADAT2, VPS29, BTBD2, LIN37, AL161937.1, TSNARE1, ABCA7, ZNF266, COPS4, AC245014.3, BRCA2, STAMBP, AP1S2, MCPH1, TRA2A, ENSG00000226659, FKBPL,
TOLLIP, CARHSP1-DT, ZNF674, HS2ST1, BMS1P4, DKC1, SCCPDH, ABCD3, RP9P, PLPPR2, ENSG00000273249, GSDMA, PIGM, FHIT, RPL22, SF3A2, LOC124902769, MRPL13, FRAT1, PPP1R16A, RNF31, ZNF717, MIEF1, ZBTB20-AS5, TMEM238,
USP30, AJUBA, NOP35P1, ITPR2, AL160004.1, MRPS21, ABHD14A, TTC33, PPP1R27, MIR4716, DAB1, SPIN3, PUM2, ENSG00000282840, LTN1, SNX19, HK2, RNU6-835P, ENSG00000224467, GZF1, TMEM181, RENBP, SMC2, ZNF441, SH2D2A,
ENSG00000271538, ENO1, SAP30BP-AS1, SENP6, SEPTIN8, EEIG2, PCDH1, ZNF689, TRIM26, ENSG00000215154, MIR451B, ENSG00000224505, RCSD1, RNY4P19, BCL2L12, TRBV12-5, RPGR, LOC100420119, RIOK1, LCMT2, NFIC, TARS1, ZIK1, INTS8, MIR1207,
TAF1A-AS1, AC004233.3, MPHOSPH10, KLC2, MBTPS1, TMCC1-DT, ENSG00000226803, ENSG00000267952, GSR, TSPAN10, PRCP, NPEPPS, BLOC1S5, RNF20, ZMYND19, BCAS2, H3-3B, LINC02846, TSPAN17, BRCA1, ZFAND2A, GSTP1, HOXB6, CSTF3, MIR337,
RNH1, COPE, AC022098.4
